Organism: Arabidopsis thaliana
Source: Gene Ontology annotations
Aspect: molecular function
Evidence codes: IDA direct assay

Genes annotated directly (3):
- CYP77B1 (cytochrome P450, family 77, subfamily B, polypeptide 1): enables, IDA PMID:33902861
- ATPXG2 (PEROXYGENASE 2): enables, IDA PMID:16956885
- ATS1: enables, IDA PMID:16956885

GO term: linoleic acid epoxygenase activity
Catalysis of an NADPH- and oxygen-dependent reaction that converts linoleic acid to a cis-epoxyoctadecenoic acid.
Identifier: GO:0071614
Synonyms: linoleic acid monooxygenase activity
Parent terms: is a monooxygenase activity; is a oxidoreductase activity, acting on paired donors, with incorporation or reduction of molecular oxygen
